# unsaturated fatty acid biosynthetic process (GO:0006636)

Organism: Mus musculus
Source: miEAA, GO Annotations indirect mature

microRNAs (45):
mmu-miR-10b-5p, mmu-miR-5135, mmu-miR-9-5p, mmu-miR-466e-5p, mmu-miR-10a-5p, mmu-miR-181a-5p, mmu-miR-541-5p, mmu-miR-1927, mmu-miR-466d-5p, mmu-miR-7b-5p, mmu-miR-362-5p, mmu-miR-665-3p, mmu-miR-3102-5p, mmu-miR-691, mmu-miR-124-3p, mmu-miR-466l-5p, mmu-miR-3074-5p, mmu-miR-3082-5p, mmu-miR-674-5p, mmu-miR-15a-5p, mmu-miR-3470a, mmu-miR-3473d, mmu-miR-205-5p, mmu-miR-135b-5p, mmu-miR-149-5p,
mmu-miR-24-3p, mmu-miR-804, mmu-miR-1195, mmu-miR-706, mmu-miR-339-5p, mmu-miR-466p-5p, mmu-miR-292a-5p, mmu-miR-297a-5p, mmu-miR-3473c, mmu-miR-466k, mmu-miR-1187, mmu-miR-135a-5p, mmu-miR-466a-5p, mmu-let-7e-5p, mmu-miR-290a-5p, mmu-miR-139-5p, mmu-miR-466i-5p, mmu-miR-298-5p, mmu-miR-3089-5p, mmu-miR-223-3p
